NSMCE4A
Homo sapiens, Enrichr library BioPlex 2017

Set type: proteins that physically interact with the named protein or belong to its complex
Resource: http://bioplex.hms.harvard.edu/

Genes (17):
AKT2, BMAL2, BRCA2, C6orf141, DNAJB2, IER2, L3MBTL1, NSMCE1, NSMCE3, ODAD3, PJA1, SIRT6, SMC5, SMC6, TSPYL6, TULP2, ZNF597
